Charcot-Marie-Tooth disease dominant intermediate D
Rattus norvegicus, Alliance of Genome Resources disease annotations

A Charcot-Marie-Tooth disease intermediate type that has material basis in heterozygous mutation in the myelin protein-zero gene (MPZ) on chromosome 1q23.

Identifier: DOID:0110200
Synonyms: autosomal dominant intermediate Charcot-Marie-Tooth disease type D; Charcot-Marie-Tooth Neuropathy, Dominant Intermediate D; CMTDID; DI-CMTD
Parent terms: is a Charcot-Marie-Tooth disease intermediate type; is a autosomal dominant disease
Evidence codes: IEA electronic annotation

Associated genes (1):
- Mpz (myelin protein zero): implicated via orthology, IEA based on MPZ (Hsa)
